GO term: initiator methionyl aminopeptidase activity
Species: Xenopus laevis
Database: Gene Ontology annotations
Description: Catalysis of the release of N-terminal initiator methionine from peptides.
Identifier: GO:0004239
Parent terms: is a aminopeptidase activity
Aspect: molecular function
Evidence codes: IEA electronic annotation

Genes annotated directly: enables, IEA (5):
metap1.L, metap1.S, metap1d.L, metap2.L, metap2.S
